decreased chromatin binding at cohesin associated regions
Schizosaccharomyces pombe, PomBase single-locus phenotype annotations

A molecular function phenotype in which occurrence of chromatin binding by a gene product (usually a protein) at one or more cohesin-associated regions (CARs) in a mutant is decreased. The affected gene product may be encoded by the mutated gene, or by a different gene, and may normally bind DNA, protein, or both in chromatin.

Identifier: FYPO:0007498
Synonyms: decreased chromatin binding at CARs; decreased chromatin binding at cohesin associated regions during vegetative growth; reduced chromatin binding at cohesin associated regions
Parent terms: is a decreased chromatin binding

Genes whose perturbation gives this phenotype (3):
- mis4 (adherin Mis4): mis4-367 (amino_acid_mutation, Not assayed or wild type, Chromatin immunoprecipitation experiment) PMID:31895039
- pph3 (serine/threonine protein phosphatase): pph3delta (deletion, Chromatin immunoprecipitation experiment) PMID:31895039
- psm3 (cohesin subunit Psm3): psm3-K105N,K106N (amino_acid_mutation, Not assayed or wild type, Chromatin immunoprecipitation experiment) PMID:31895039
